Gene list: GOBP_RRNA_METABOLIC_PROCESS
Species: Homo sapiens
Database: MSigDB 2026.2.Hs, GO biological process
Description: rRNA metabolic process
Exact source: GO:0016072

Members (264):
TSR3, WDR3, ERN2, SLFN12L, ERI3, ZNHIT6, UTP23, SLFN5, PPAN, IPPK, DCAF13, POLR1E, DDX27, GTF3C1, EXOSC4, TEX10, SPIN1, UTP14A, MRM1, MACROH2A2, RPUSD2, UTP18, MTREX, EMG1, RPL27,
RPS16, NGDN, RBFA, EXOSC7, RPS17, MPHOSPH10, RPS14, NAT10, MRM3, DDX47, MACROH2A1, RPL7L1, RPS25, NOL9, PRMT5, POLR2K, POLR2L, PRKDC, GTF3A, BOP1, PES1, MRTO4, METTL18, TFB1M, ERI2,
WDR74, REXO4, SMARCA4, ERI1, EXOSC1, RRP15, GEMIN4, RPUSD1, RNF10, NOLC1, SMARCB1, NOC4L, NHP2, RIOK2, YTHDF2, EXOSC5, XRN2, MAK16, XRN1, FBL, MAPT, TAF1B, ABT1, COPRS, DIMT1,
RIOK1, MYC, REXO1L1P, LAS1L, SNU13, GTF3C3, REXO1, FCF1, PNO1, RPS24, UTP15, METTL15, ANG, RPL37, SBDS, RPL35, POLR2F, NIFK, C1D, FBLL1, DKC1, MRM2, DDX52, MDN1, BRF1,
LSM6, FTSJ3, TSR1, NOP14, GAR1, TOP1, NOP2, TCOF1, METTL15P1, WDR43, MTERF4, NOL10, NOP56, POLR1D, POLR1H, NOP10, USP36, PIN4, DNTTIP2, METTL5, TRIR, POLR1C, ESF1, PWP1, HEATR1,
POLR1B, MPHOSPH6, UTP3, DDX55, DEDD2, GTF3C4, NOP9, EIF6, SART1, RRP1, RPS13, UTP20, KRI1, DDX18, NSA2, SDE2, EXOSC10, EXOSC2, RRS1, EXOSC8, NSUN5, POLR2E, WDR36, NOP58, RPS6,
NSUN4, RPS15, RPS27L, RPF2, ZCCHC4, UTP6, NOL6, RPL7A, KRR1, RPL26, NOB1, UTP14C, RPS28, RRP7A, RRP7BP, POLR1A, NSUN2, POLR1F, RPL11, EXOSC9, RPP40, CAVIN1, WDR77, METTL25B, PELP1,
MYG1, FDXACB1, PIH1D2, GTF3C6, WDR75, RRP1B, NOL11, RPL5, PDCD11, WDR55, SPOUT1, RPS21, DROSHA, TBL3, FSAF1, RRP9, SENP3, BUD23, RRP36, DDX10, SLFN12, DDX54, DIS3L, DHX37, NOP53,
RPUSD3, BRIX1, WDR46, RPS19, AATF, WDR18, NSUN6, POP4, SLX9, NUCLEOLIN, TSR2, UTP25, RPL14, RNASEL, PWP2, EXOSC6, RIOK3, TFB2M, DIS3, ZNHIT3, DDX49, IMP3, GTF3C2, UTP11, TRMT112,
PIH1D1, EBNA1BP2, POP1, REXO5, GTF3C5, MARS1, SIRT7, RCL1, POLR1G, RPL35A, NOL7, NOL8, RBM34, SLFN14, SRFBP1, CREBBP, SLFN13, RPS7, IMP4, NAF1, UTP4, EXOSC3, BMS1, RPS27, POLR2H,
MTOR, PAK1IP1, RPUSD4, RPL7, NVL, KAT2B, RPF1, LYAR, NUDT16, YBEY, URB1, DDX11, BYSL, WDR12
